Disease: Lynch syndrome
Species: Mus musculus
Database: Rat Genome Database disease ontology annotations
Description: A syndrome that is characterized by an increased risk for colon cancer and cancers of the endometrium, ovary, stomach, small intestine, hepatobiliary tract, urinary tract, brain, and skin and has material basis in mutation of mismatch repair genes that increases the risk of many types of cancers.
Identifier: DOID:3883
Synonyms: APC-mutation negative familial colorectal cancer; familial nonpolyposis colon cancer; hereditary defective mismatch repair syndrome; hereditary non-polyposis colon cancer; hereditary nonpolyposis colon cancer; Hereditary non-polyposis colon cancer syndrome
Parent terms: is a autosomal dominant disease; is a Hereditary Neoplastic Syndromes; is a Colorectal Neoplasms; is a DNA Repair-Deficiency Disorders
Child terms with annotated genes: hereditary nonpolyposis colorectal cancer type 8 (1); Lynch syndrome 1 (12); hereditary nonpolyposis colorectal cancer type 5 (2); hereditary nonpolyposis colorectal cancer type 6 (1); hereditary nonpolyposis colorectal cancer type 2 (4); hereditary nonpolyposis colorectal cancer type 4 (3); hereditary nonpolyposis colorectal cancer type 7 (1)
Evidence codes: IAGP association of genotype and phenotype; ISO sequence orthology

Genes annotated directly (52):
- Eif2b2 (eukaryotic translation initiation factor 2B, subunit 2 beta): ISO from ClinVar PMID:25741868
- Cd44 (CD44 antigen): ISO from CTD PMID:28255344
- Marcks (myristoylated alanine rich protein kinase C substrate): ISO PMID:28218421
- Mlh3 (mutL homolog 3): ISO from ClinVar PMID:11586295; ISO PMID:11586295; ISO from CTD PMID:12702580
- Ca2 (carbonic anhydrase 2): ISO PMID:17855694
- Msh2 (mutS homolog 2): IAGP from MouseDO; ISO from ClinVar PMID:1; ISO from ClinVar PMID:10023327; 80 more | onset, ISO PMID:10404063
- Kras (Kras proto-oncogene, GTPase): ISO PMID:28218421
- Cyp2a4 (cytochrome P450, family 2, subfamily a, polypeptide 4): ISO from ClinVar PMID:28306719
- Ca9 (carbonic anhydrase 9): ISO PMID:17855694
- Slc22a19 (solute carrier family 22 (organic anion transporter), member 19): ISO PMID:28218421
- Tpp1 (tripeptidyl peptidase I): ISO from ClinVar PMID:10330339
- Fbxo11 (F-box protein 11): ISO from ClinVar PMID:18269114
- Ppm1b (protein phosphatase 1B, magnesium dependent, beta isoform): ISO from ClinVar PMID:28492532
- Pms1 (PMS1 homolog 1, mismatch repair system component): ISO from ClinVar PMID:25741868
- Cdh1 (cadherin 1): ISO from ClinVar
- Gstt1 (glutathione S-transferase, theta 1): ISO PMID:9834266
- Brca2 (breast cancer 2, early onset): ISO from ClinVar PMID:25741868
- Apc (APC, WNT signaling pathway regulator): ISO from CTD PMID:7661930
- Acvr2a (activin receptor IIA): ISO PMID:28218421
- Pms2 (PMS1 homolog2, mismatch repair system component): ISO from ClinVar PMID:10037723; ISO from CTD PMID:14756672; ISO PMID:16472587; 25 more
- Nudc (nudC nuclear distribution protein): ISO from ClinVar PMID:11136233; ISO from ClinVar PMID:33094510
- Nr0b2 (nuclear receptor subfamily 0, group B, member 2): ISO from ClinVar PMID:11136233
- Epcam (epithelial cell adhesion molecule): ISO from ClinVar PMID:11830542; ISO from ClinVar PMID:18572020; ISO from CTD PMID:25701956
- Kcnk12 (potassium channel, subfamily K, member 12): ISO from ClinVar PMID:18269114
- Gstm1 (glutathione S-transferase, mu 1): ISO PMID:9834266
- Tgfbr1 (transforming growth factor, beta receptor I): ISO PMID:17613544
- Rnaset2a (ribonuclease T2A): ISO PMID:28218421
- Aimp2 (aminoacyl tRNA synthetase complex-interacting multifunctional protein 2): ISO from ClinVar PMID:18602922
- Chek2 (checkpoint kinase 2): ISO from ClinVar PMID:12049740; ISO from ClinVar PMID:12499371
- Smarca4 (SWI/SNF related, matrix associated, actin dependent regulator of chromatin, subfamily a, member 4): ISO from ClinVar PMID:25741868
- Rps20 (ribosomal protein S20): ISO from ClinVar PMID:25741868
- Tgfbr2 (transforming growth factor, beta receptor II): ISO from ClinVar PMID:25741868; ISO PMID:28218421; ISO from CTD PMID:9590282
- E2f4 (E2F transcription factor 4): ISO PMID:28218421
- Ca12 (carbonic anhydrase 12): ISO PMID:17855694
- Aste1 (asteroid homolog 1): ISO PMID:28218421
- Fancm (Fanconi anemia, complementation group M): ISO from ClinVar PMID:17289582
- Smad4 (SMAD family member 4): ISO PMID:10819637
- Kcng3 (potassium voltage-gated channel, subfamily G, member 3): ISO from ClinVar PMID:28492532
- Mre11a (MRE11A homolog A, double strand break repair nuclease): ISO PMID:28218421
- Smad2 (SMAD family member 2): ISO PMID:10819637
- Epm2aip1 (EPM2A interacting protein 1): ISO from ClinVar PMID:28492532
- Rnasel (ribonuclease L (2', 5'-oligoisoadenylate synthetase-dependent)): onset, ISO PMID:16054567
- Dok7 (docking protein 7): ISO from ClinVar PMID:22661499
- Tcf4 (transcription factor 4): ISO PMID:28218421
- Cdkn1b (cyclin dependent kinase inhibitor 1B): ISO from ClinVar PMID:25741868
- Taf1b (TATA-box binding protein associated factor, RNA polymerase I, B): ISO PMID:28218421
- Cftr (CF transmembrane conductance regulator): ISO from ClinVar PMID:26467025
- Ctnna1 (catenin alpha 1): ISO from ClinVar PMID:25741868
- Mlh1 (mutL homolog 1): IAGP from MouseDO; ISO from ClinVar PMID:08808596; ISO from CTD PMID:14756672; 54 more
- Smad3 (SMAD family member 3): ISO PMID:10819637
- Six3 (sine oculis-related homeobox 3): ISO from ClinVar PMID:28492532
- Msh6 (mutS homolog 6): ISO from ClinVar PMID:10348829; ISO from CTD PMID:11586295; ISO PMID:15571801; 44 more

Further genes annotated to more specific terms (8):
- Mutyh (mutY DNA glycosylase)
- Palb2 (partner and localizer of BRCA2)
- Ryr1 (ryanodine receptor 1, skeletal muscle)
- Lrrfip2 (leucine rich repeat (in FLII) interacting protein 2)
- Rb1 (RB transcriptional corepressor 1)
- Ctsa (cathepsin A)
- Atm (ataxia telangiectasia mutated)
- Fhit (fragile histidine triad gene)
